hereditary thrombocytopenia and hematologic cancer predisposition syndrome
Homo sapiens, GenCC gene-disease validity submissions

Identifier: MONDO:0011071

Genes (1):
- RUNX1 (RUNX family transcription factor 1): definitive (autosomal dominant, ClinGen) PMID:10508512 PMID:10856244; supportive (autosomal dominant, Orphanet) PMID:30600763
